# regulation of cell cycle process

Organism: Xenopus laevis
Source: Gene Ontology annotations
Aspect: biological process
Evidence codes: IEA electronic annotation; ISS sequence or structural similarity

Any process that modulates a cellular process that is involved in the progression of biochemical and morphological phases and events that occur in a cell during successive cell replication or nuclear replication events.

Genes annotated directly (1):
- dcun1d3.L (DCN1, defective in cullin neddylation 1, domain containing 3 L homeolog): acts upstream of or within, ISS

Genes annotated directly: acts upstream of or within, IEA (4):
- wapl.S (WAPL cohesin release factor S homeolog)
- e4f1.L (E4F transcription factor 1 L homeolog)
- wapl.L (WAPL cohesin release factor L homeolog)
- e4f1.S (E4F transcription factor 1 S homeolog)

Further genes annotated to more specific terms (131):
abraxas1.S, anapc15.L, anapc4.L, ankrd53.L, apc.L, atm.L, atr.L, atrip.L, atrip.S, aurkb.L, aurkb.S, babam1.L, babam2.L, becn1.L, birc6.L, birc6.S, bora.S, brcc3.L, bub1.L, bub1b.L, ccnd1.L, ccnf.L, ccp110.L, ccp110.S, cdc25a.L,
cdc25a.S, cdc25b.L, cdc25b.S, cdc25c.L, cdc25c.S, cdc7.L, cdkn2d.L, cdkn2d.S, cenpe.L, cep120.L, cep63.L, chek1.L, chek1.S, chfr.L, chmp4c.L, chordc1.S, clspn.S, cspp1.L, cul3.L, cul3.S, dctn1.L, dna2.S, donson.L, dph2.L, dtl.L,
dtl.S, dusp1.L, dusp1.S, ect2.L, ect2.S, eif2ak4.L, fbxo31.L, fbxo31.S, fbxo43.L, fbxo43.S, fbxo5.L, fbxo5.S, fem1b.L, gnai1.S, hormad1.S, htr1a.L, hus1.L, klhl13.L, klhl13.S, klhl21.L, knstrn.L, kntc1.L, mad1l1.L, mad2l1.L, mad2l1.S,
myo19.S, nabp2.L, nabp2.S, nbn.L, ndc80.S, nsmce2.L, nudt16.L, pik3c3.L, pin1.L, pin1.S, pkmyt1.S, plk1.S, plk4.L, poc5.L, ppp2r2d.S, prkdc.L, prmt2.L, prmt5.S, rad1.L, rad17.L, rad9a.L, rad9b.L, rhno1.S, rock2.L, rock2.S,
rpa2.L, rpa2.S, rrm1.L, saxo6.L, smc5.S, spag5.L, spdl1.L, spdl1.S, spice1.L, stil.L, taok1.L, taok1.S, taok2.L, taok3.L, ticrr.L, ticrr.S, tipin.L, tipin.S, topbp1.L, tpr.S, tpx2.L, tpx2.S, ttk.S, wee2.L, XB5832479.L,
XB5832479.S, zfp36l2.L, zfp36l2.S, znf207.S, zw10.L, zwilch.S

Identifier: GO:0010564
Parent terms: is a regulation of cell cycle
Regulates: regulates cell cycle process
Child terms with annotated genes: regulation of sister chromatid cohesion (2); regulation of mitotic nuclear division (28); negative regulation of cell cycle process (76); regulation of cytokinesis (17); regulation of cytokinetic process (2); regulation of meiotic nuclear division (5); regulation of mitotic centrosome separation (1); regulation of centrosome cycle (9); regulation of chromosome segregation (27); regulation of attachment of spindle microtubules to kinetochore (2); regulation of G0 to G1 transition (1); positive regulation of cell cycle process (26); regulation of spindle organization (7); regulation of cell cycle phase transition (91); regulation of centriole elongation (1)
